Radial glial cell, Inferior colliculus
Mus musculus, CellMarker 2.0

Cell Ontology: CL:0000681
Papers: Cellular and molecular properties of neural progenitors in the developing mammalian hypothalamus. Nature communications 2020 (PMID 32792525)
Tissue: Inferior colliculus
Condition: normal

Marker genes (4):
- Fabp7 (fatty acid binding protein 7, brain): experiment (PMID 32792525)
- Slc1a3 (solute carrier family 1 (glial high affinity glutamate transporter), member 3): experiment (PMID 32792525)
- Nes (nestin): experiment (PMID 32792525)
- Vim (vimentin): experiment (PMID 32792525)
